GO term: insulin receptor substrate binding
Species: Bos taurus
Database: Gene Ontology annotations
Description: Binding to an insulin receptor substrate (IRS) protein, an adaptor protein that bind to the transphosphorylated insulin and insulin-like growth factor receptors, are themselves phosphorylated and in turn recruit SH2 domain-containing signaling molecules to form a productive signaling complex.
Identifier: GO:0043560
Synonyms: insulin receptor substrate [protein] binding; IRS [protein] binding; IRS binding
Parent terms: is a protein binding
Aspect: molecular function
Evidence codes: IDA direct assay; IEA electronic annotation; ISS sequence or structural similarity

Genes annotated directly (2):
- IGF1R (insulin like growth factor 1 receptor): enables, IEA; ISS
- PIK3R1 (phosphoinositide-3-kinase regulatory subunit 1): enables, IDA PMID:8052599; ISS

Genes annotated directly: enables, IEA (8):
- GRB2 (growth factor receptor bound protein 2)
- INSR (insulin receptor)
- PIK3CA (phosphatidylinositol-4,5-bisphosphate 3-kinase catalytic subunit alpha)
- NUCLEOLIN (nucleolin multifunctional protein)
- ZNF592 (zinc finger protein 592)
- PRKCD (protein kinase C delta)
- INSRR (insulin receptor related receptor)
- LONP1 (lon peptidase 1, mitochondrial)
